Gene list: chondrocyte differentiation
Species: Homo sapiens
Database: Harmonizome dataset GO Biological Process Annotations 2023
Description: The process in which a chondroblast acquires specialized structural and/or functional features of a chondrocyte. A chondrocyte is a polymorphic cell that forms cartilage. (Gene Ontology, GO_0002062)
Link: http://amigo.geneontology.org/amigo/term/GO_0002062
Set type: biological process
Association: gene-biological process associations from curated gene annotations
Measurement: association by literature curation

Genes (30):
- EIF2AK3 (eukaryotic translation initiation factor 2 alpha kinase 3)
- TGFB1 (transforming growth factor beta 1)
- SCX (scleraxis bHLH transcription factor)
- SULF2 (sulfatase 2)
- BMP2 (bone morphogenetic protein 2)
- OXSR1 (oxidative stress responsive kinase 1)
- CCN3 (cellular communication network factor 3)
- OSR2 (odd-skipped related transciption factor 2)
- SLC39A14 (solute carrier family 39 member 14)
- SLC26A2 (solute carrier family 26 member 2)
- WNT2B (Wnt family member 2B)
- GPLD1 (glycosylphosphatidylinositol specific phospholipase D1)
- NFIB (nuclear factor I B)
- FGFR3 (fibroblast growth factor receptor 3)
- HMGA2 (high mobility group AT-hook 2)
- SOX5 (SRY-box transcription factor 5)
- HES5 (hes family bHLH transcription factor 5)
- WNT5B (Wnt family member 5B)
- AMELX (amelogenin X-linked)
- SOX6 (SRY-box transcription factor 6)
- SOX9 (SRY-box transcription factor 9)
- BMP4 (bone morphogenetic protein 4)
- BMPR2 (bone morphogenetic protein receptor type 2)
- WNT7A (Wnt family member 7A)
- CREB3L2 (cAMP responsive element binding protein 3 like 2)
- BMPR1B (bone morphogenetic protein receptor type 1B)
- WNT10B (Wnt family member 10B)
- MEF2C (myocyte enhancer factor 2C)
- SNX19 (sorting nexin 19)
- SULF1 (sulfatase 1)
